transposase activity
Mus musculus, Gene Ontology annotations

Catalysis of the transposition of transposable elements or transposons. Transposases are involved in recombination required for transposition and are site-specific for the transposon/transposable element.

Identifier: GO:0004803
Parent terms: is a catalytic activity, acting on DNA
Aspect: molecular function
Evidence codes: IBA biological aspect of ancestor; IEA electronic annotation; ISO sequence orthology; ISS sequence or structural similarity

Genes annotated directly (1):
- Pgbd5 (piggyBac transposable element derived 5): enables, IEA; ISS; IBA; ISO
